MP:0002993 arthritis
Mus musculus, Enrichr library MGI Mammalian Phenotype 2017

Set type: genes associated with a phenotype

Genes (14):
- Pdcd1 (programmed cell death 1)
- Ank (progressive ankylosis)
- Col1a1 (collagen, type I, alpha 1)
- Zap70 (zeta-chain (TCR) associated protein kinase)
- Chsy1 (chondroitin sulfate synthase 1)
- Mmp2 (matrix metallopeptidase 2)
- Papss2 (3'-phosphoadenosine 5'-phosphosulfate synthase 2)
- Mefv (Mediterranean fever)
- Sod3 (superoxide dismutase 3, extracellular)
- Tnf (tumor necrosis factor)
- Mmp3 (matrix metallopeptidase 3)
- Tia1 (cytotoxic granule-associated RNA binding protein 1)
- Mmp14 (matrix metallopeptidase 14 (membrane-inserted))
- Plat (plasminogen activator, tissue)
